Organism: Homo sapiens
Source: DisGeNET, all sources
Class: Finding

Score 0.1 to 0.3 (24):
- BRAF (B-Raf proto-oncogene, serine/threonine kinase)
- MTOR (mechanistic target of rapamycin kinase)
- GJA1 (gap junction protein alpha 1)
- HRAS (HRas proto-oncogene, GTPase)
- JUP (junction plakoglobin)
- KRAS (KRas proto-oncogene, GTPase)
- NRAS (NRAS proto-oncogene, GTPase)
- MAP2K1 (mitogen-activated protein kinase kinase 1)
- PTPN11 (protein tyrosine phosphatase non-receptor type 11)
- RAF1 (Raf-1 proto-oncogene, serine/threonine kinase)
- RIT1 (Ras like without CAAX 1)
- SON (SON DNA and RNA binding protein)
- SOS1 (SOS Ras/Rac guanine nucleotide exchange factor 1)
- SOS2 (SOS Ras/Rho guanine nucleotide exchange factor 2)
- ST14 (ST14 transmembrane serine protease matriptase)
- TCHH (trichohyalin)
- GAN (gigaxonin)
- USP9X (ubiquitin specific peptidase 9 X-linked)
- CDK13 (cyclin dependent kinase 13)
- SKIC3 (SKI3 subunit of superkiller complex)
- CERT1 (ceramide transporter 1)
- RIPK4 (receptor interacting serine/threonine kinase 4)
- CCDC47 (coiled-coil domain containing 47)
- KRT25 (keratin 25)

Disease: Curly hair (finding)
UMLS: C0558165
